GeDiPNet 2023
Organism: Homo sapiens
Source: Enrichr
Each entry lists genes associated with a disease.

Budd-Chiari Syndrome: TET2, MPL, F5, CD55, JAK2
Retinal Cone Dystrophy: GUCY2D, KCNV2, PDE6H, CACNA2D4, PUM3
Multiple Acyl-CoA Dehydrogenase Deficiency: ETFDH, ETFA, FLAD1, ETFB, SLC25A32
Nephrogenic Diabetes Insipidus: BBS1, AVPR2, PRKCA, CCDC28B, AQP2
Visual Cortex Disease: TRAPPC4, RNF13, PIGP, VAMP2, FDFT1
Vitelliform Macular Dystrophy: FTH1, PRPH2, IMPG1, IMPG2, BEST1
Vitamin D-Dependent Rickets: CYP27B1, VDR, CLCN5, CYP2R1, PHEX
Oral Aversion: SLC7A7, SRCAP, KMT2A, CTNNB1, ACAT1, PACS1, MORC2
Weaver Syndrome: SUZ12, EED, NSD1, KMT2A, EZH2
Alpers Syndrome: FANCI, PARS2, POLG, RLBP1, EDAR
Oocyte Maturation Defect: TUBB8, ZP2, ZP1, ZP3, PATL2
Craniofacial Dysostosis: TCOF1, FGFR1, ERF, FGFR3, FGFR2
Nicolaides Baraitser Syndrome: CDKL5, NBN, ARID1B, SMARCA2, RS1
Rheumatoid Factor-Negative Polyarticular Arthritis: PTPN2, IL2RA, IL2RB, STAT4, PTPN22, ANKRD55, CD247
Weill-Marchesani Syndrome: ADAMTS17, LTBP2, FBN1, ADAMTS10, CERS3
Xeroderma Pigmentosum-Cockayne Syndrome Complex: ERCC4, ERCC5, ERCC2, ERCC3, BIVM-ERCC5
Milroy Disease: GJC2, CELSR1, FLT4, VEGFC, GATA2
